Organism: Mus musculus
Source: Gene Ontology annotations
Aspect: molecular function
Evidence codes: IDA direct assay; IEA electronic annotation

Genes annotated directly (1):
- Pstk: enables, IDA PMID:15317934; IDA PMID:17194211; IEA

GO term: L-seryl-tRNA(Sec) kinase activity
Catalysis of the reaction: ATP + L-seryl-tRNA(Sec) = ADP + O-phospho-L-seryl-tRNA(Sec).
Identifier: GO:0043915
Synonyms: O-phosphoseryl-tRNA(Sec) kinase activity
Parent terms: is a kinase activity; is a phosphotransferase activity, alcohol group as acceptor; is a catalytic activity, acting on a tRNA
